MP:0009404 centrally nucleated skeletal muscle fibers
Mus musculus, Enrichr library MGI Mammalian Phenotype 2017

Set type: genes associated with a phenotype

Genes (62):
Hspg2, Syne1, Dag1, Fhl1, Large1, Flnc, Trim72, Col25a1, Myh4, Fbn2, Des, Comp, Vapb, Plec, Als2, Col6a3, Apobec2, Mmp14, Dmd, Myf5, Chkb, Scn4a, Tcap, Stac3, Mrps34,
Trim32, Scyl1, Ryr1, Cryab, Ar, Srpk3, Lmod3, App, Tnnt1, Selenon, Lamc1, Lama2, Ighmbp2, Col6a1, Mtm1, Ttn, Vcp, Samd4, Lmna, Zfp106, Pomgnt1, THUMPD3-AS1, Afg3l2, Pfkm, Sgca,
H6pd, Mbnl2, Sgcb, Meox2, Itga7, Cacna1s, Xk, Tln2, Obscn, Capn3, Mbnl1, Dnm2
